Organism: Homo sapiens
Source: Enrichr library Rare Diseases GeneRIF ARCHS4 Predictions
Set type: genes associated with a disease
Resource: https://www.ncbi.nlm.nih.gov/gene/about-generif

Genes (200):
ABL1 ACTN4 ANKRD52 ANLN AP1S1 AP2B1 AP3D1 APLP2 APP ARF3 ARHGAP11A ARHGAP35 ARHGEF11 ASPM ATN1 ATP1A1 ATXN2L BAG6 BCAR1 BLTP2 BSG CALR CANX CAPRIN1 CARM1
CCAR2 CCNA2 CCND1 CDC20 CDC42BPB CDK16 CDK2 CENPB CEP55 CHD4 CHERP CIT CKAP5 CLIC4 CLTC CNOT1 CRTAP CTNNA1 CTNNB1 CTNND1 DAG1 DDB1 DVL3 DYNC1H1 E2F1
EIF3B EIF4G1 EIF4G2 EIF4H ERF ETF1 FAM168B FBXL19 FOXM1 FSCN1 FUBP3 GALNT2 GANAB GATAD2A GCN1 GIPC1 GNB1 GPR107 GTF3C1 HCFC1 HDGF HDLBP HIRA HMGXB3 HNRNPA3
HNRNPL HNRNPU HNRNPUL1 HUWE1 HYOU1 ICMT ILF3 INCENP INF2 INTS1 IPO5 IPO7 IQGAP3 JPT2 KDM5C KHSRP KIF11 KIF20A KIF2C KIF4A KIFC1 KIRREL1 KPNB1 LARP1 LMNA
LMNB1 LMNB2 LRRC59 MLEC MPRIP MYOF NACC1 NCAPD2 NCAPG2 NCS1 NDST1 NELFB NFE2L1 NIBAN2 NOMO1 NONO NSD2 NUP153 NUP205 PANK3 PES1 PFKP PKM PKP4 PLCB3
PLOD3 PLXNA1 PRC1 PRKCSH PRKDC PRPF19 PRPF8 PRRC2A PRRC2B PTBP1 PTMS PTPA PTPN11 PTTG1IP PYGB RACGAP1 RAD23B RANGAP1 RCC2 SCAF1 SEC61A1 SELENON SENP3 SH3BP4 SLC39A7
SLC4A2 SLC7A1 SMARCD1 SMC4 SMG5 SND1 SNRNP200 SPAG5 SPINDOC SPTAN1 SREBF2 SSRP1 STIP1 STRN4 TAOK2 TBC1D16 TM9SF3 TMEM63B TMPO TNPO2 TOMM20 TOP2A TPM4 TPX2 TRAF7
TRIM28 TRIO TTYH3 TUBB4B TYR U2AF2 UBA1 UBE2S UBQLN1 UPF1 USP5 VANGL1 VARS1 VAT1 VCP WDR1 XPO1 XPOT YBX1 YKT6 YWHAG ZC3H7B ZDHHC5 ZFP91 ZNF664

Set: Spitz nevus
